Ubiquitin mediated proteolysis
Homo sapiens, miEAA, KEGG mature

microRNAs (1533):
hsa-let-7a-2-3p, hsa-let-7a-3p, hsa-let-7a-5p, hsa-let-7b-3p, hsa-let-7b-5p, hsa-let-7c-5p, hsa-let-7d-5p, hsa-let-7e-5p, hsa-let-7f-1-3p, hsa-let-7f-2-3p, hsa-let-7f-5p, hsa-let-7g-3p, hsa-let-7g-5p, hsa-let-7i-5p, hsa-miR-1-3p, hsa-miR-100-5p, hsa-miR-101-3p, hsa-miR-103a-2-5p, hsa-miR-103a-3p, hsa-miR-103b, hsa-miR-105-5p, hsa-miR-106a-3p, hsa-miR-106a-5p, hsa-miR-106b-3p, hsa-miR-106b-5p,
hsa-miR-107, hsa-miR-10a-3p, hsa-miR-10a-5p, hsa-miR-10b-5p, hsa-miR-1178-3p, hsa-miR-1178-5p, hsa-miR-1179, hsa-miR-1180-3p, hsa-miR-1182, hsa-miR-1183, hsa-miR-1184, hsa-miR-1185-1-3p, hsa-miR-1185-2-3p, hsa-miR-1193, hsa-miR-1199-5p, hsa-miR-1200, hsa-miR-1203, hsa-miR-1205, hsa-miR-1206, hsa-miR-1207-5p, hsa-miR-122-5p, hsa-miR-1224-3p, hsa-miR-1225-3p, hsa-miR-1226-3p, hsa-miR-1226-5p,
hsa-miR-1227-3p, hsa-miR-1227-5p, hsa-miR-1228-3p, hsa-miR-1228-5p, hsa-miR-1229-3p, hsa-miR-1229-5p, hsa-miR-122b-3p, hsa-miR-1233-3p, hsa-miR-1234-3p, hsa-miR-1237-3p, hsa-miR-1237-5p, hsa-miR-1238-3p, hsa-miR-1238-5p, hsa-miR-124-3p, hsa-miR-124-5p, hsa-miR-1245b-3p, hsa-miR-1247-3p, hsa-miR-1248, hsa-miR-1249-5p, hsa-miR-1250-3p, hsa-miR-1251-3p, hsa-miR-1252-3p, hsa-miR-1252-5p, hsa-miR-1253, hsa-miR-1255a,
hsa-miR-1255b-5p, hsa-miR-1257, hsa-miR-1258, hsa-miR-125a-3p, hsa-miR-125a-5p, hsa-miR-125b-5p, hsa-miR-126-5p, hsa-miR-1261, hsa-miR-1262, hsa-miR-1265, hsa-miR-1266-3p, hsa-miR-1266-5p, hsa-miR-1267, hsa-miR-1268a, hsa-miR-1268b, hsa-miR-127-5p, hsa-miR-1270, hsa-miR-1271-5p, hsa-miR-1272, hsa-miR-1273h-5p, hsa-miR-1275, hsa-miR-1277-5p, hsa-miR-1278, hsa-miR-128-3p, hsa-miR-1281,
hsa-miR-1283, hsa-miR-1285-3p, hsa-miR-1286, hsa-miR-1287-5p, hsa-miR-1288-5p, hsa-miR-129-1-3p, hsa-miR-129-2-3p, hsa-miR-129-5p, hsa-miR-1292-3p, hsa-miR-1292-5p, hsa-miR-1293, hsa-miR-1296-3p, hsa-miR-1296-5p, hsa-miR-1297, hsa-miR-1301-3p, hsa-miR-1302, hsa-miR-1303, hsa-miR-1304-3p, hsa-miR-1304-5p, hsa-miR-1305, hsa-miR-1306-5p, hsa-miR-1307-3p, hsa-miR-130a-3p, hsa-miR-130b-3p, hsa-miR-130b-5p,
hsa-miR-132-3p, hsa-miR-1321, hsa-miR-1322, hsa-miR-1323, hsa-miR-1324, hsa-miR-133a-3p, hsa-miR-133b, hsa-miR-1343-3p, hsa-miR-1343-5p, hsa-miR-135a-5p, hsa-miR-135b-5p, hsa-miR-136-3p, hsa-miR-136-5p, hsa-miR-137-3p, hsa-miR-139-3p, hsa-miR-140-3p, hsa-miR-140-5p, hsa-miR-141-3p, hsa-miR-141-5p, hsa-miR-142-3p, hsa-miR-142-5p, hsa-miR-143-3p, hsa-miR-143-5p, hsa-miR-144-3p, hsa-miR-145-3p,
hsa-miR-145-5p, hsa-miR-1468-3p, hsa-miR-146a-3p, hsa-miR-146a-5p, hsa-miR-146b-5p, hsa-miR-148a-3p, hsa-miR-148b-3p, hsa-miR-148b-5p, hsa-miR-149-3p, hsa-miR-149-5p, hsa-miR-150-3p, hsa-miR-150-5p, hsa-miR-151a-3p, hsa-miR-151a-5p, hsa-miR-151b, hsa-miR-152-3p, hsa-miR-153-5p, hsa-miR-155-3p, hsa-miR-155-5p, hsa-miR-1587, hsa-miR-15a-3p, hsa-miR-15a-5p, hsa-miR-15b-3p, hsa-miR-15b-5p, hsa-miR-16-2-3p,
hsa-miR-16-5p, hsa-miR-17-3p, hsa-miR-17-5p, hsa-miR-181a-2-3p, hsa-miR-181a-5p, hsa-miR-181b-5p, hsa-miR-181c-5p, hsa-miR-181d-5p, hsa-miR-182-3p, hsa-miR-182-5p, hsa-miR-1825, hsa-miR-1827, hsa-miR-183-3p, hsa-miR-183-5p, hsa-miR-185-3p, hsa-miR-185-5p, hsa-miR-186-3p, hsa-miR-186-5p, hsa-miR-187-5p, hsa-miR-188-3p, hsa-miR-188-5p, hsa-miR-18a-3p, hsa-miR-18a-5p, hsa-miR-18b-5p, hsa-miR-1908-5p,
hsa-miR-1909-5p, hsa-miR-190a-3p, hsa-miR-1910-3p, hsa-miR-1915-5p, hsa-miR-192-3p, hsa-miR-192-5p, hsa-miR-193a-3p, hsa-miR-193b-3p, hsa-miR-193b-5p, hsa-miR-194-5p, hsa-miR-195-3p, hsa-miR-195-5p, hsa-miR-196a-3p, hsa-miR-196a-5p, hsa-miR-196b-5p, hsa-miR-197-3p, hsa-miR-197-5p, hsa-miR-1972, hsa-miR-1976, hsa-miR-198, hsa-miR-199a-5p, hsa-miR-19a-3p, hsa-miR-19b-3p, hsa-miR-200a-3p, hsa-miR-200b-3p,
hsa-miR-200c-3p, hsa-miR-200c-5p, hsa-miR-202-3p, hsa-miR-203a-3p, hsa-miR-203a-5p, hsa-miR-204-5p, hsa-miR-205-3p, hsa-miR-205-5p, hsa-miR-2052, hsa-miR-2054, hsa-miR-208a-3p, hsa-miR-208b-3p, hsa-miR-20a-5p, hsa-miR-20b-3p, hsa-miR-20b-5p, hsa-miR-21-3p, hsa-miR-21-5p, hsa-miR-210-3p, hsa-miR-211-5p, hsa-miR-2113, hsa-miR-2114-3p, hsa-miR-2114-5p, hsa-miR-2115-5p, hsa-miR-2116-3p, hsa-miR-2116-5p,
hsa-miR-212-3p, hsa-miR-212-5p, hsa-miR-214-3p, hsa-miR-214-5p, hsa-miR-215-3p, hsa-miR-215-5p, hsa-miR-216a-3p, hsa-miR-216a-5p, hsa-miR-216b-3p, hsa-miR-216b-5p, hsa-miR-218-2-3p, hsa-miR-218-5p, hsa-miR-219a-1-3p, hsa-miR-22-3p, hsa-miR-22-5p, hsa-miR-221-3p, hsa-miR-222-3p, hsa-miR-223-3p, hsa-miR-223-5p, hsa-miR-224-3p, hsa-miR-2276-3p, hsa-miR-2276-5p, hsa-miR-2277-3p, hsa-miR-2278, hsa-miR-2355-3p,
hsa-miR-2355-5p, hsa-miR-2392, hsa-miR-23a-3p, hsa-miR-23a-5p, hsa-miR-23b-3p, hsa-miR-23b-5p, hsa-miR-24-3p, hsa-miR-2467-3p, hsa-miR-25-3p, hsa-miR-2681-5p, hsa-miR-2682-3p, hsa-miR-2682-5p, hsa-miR-26a-1-3p, hsa-miR-26a-5p, hsa-miR-26b-3p, hsa-miR-26b-5p, hsa-miR-27a-3p, hsa-miR-27b-3p, hsa-miR-2909, hsa-miR-296-3p, hsa-miR-297, hsa-miR-299-3p, hsa-miR-299-5p, hsa-miR-29a-3p, hsa-miR-29a-5p,
hsa-miR-29b-1-5p, hsa-miR-29b-2-5p, hsa-miR-29b-3p, hsa-miR-29c-3p, hsa-miR-300, hsa-miR-301a-3p, hsa-miR-301a-5p, hsa-miR-301b-3p, hsa-miR-301b-5p, hsa-miR-302a-3p, hsa-miR-302a-5p, hsa-miR-302b-3p, hsa-miR-302c-3p, hsa-miR-302c-5p, hsa-miR-302d-3p, hsa-miR-302e, hsa-miR-302f, hsa-miR-3065-3p, hsa-miR-3065-5p, hsa-miR-3074-5p, hsa-miR-30a-5p, hsa-miR-30b-3p, hsa-miR-30b-5p, hsa-miR-30c-1-3p, hsa-miR-30c-2-3p,
hsa-miR-30c-5p, hsa-miR-30d-5p, hsa-miR-30e-3p, hsa-miR-30e-5p, hsa-miR-31-5p, hsa-miR-3115, hsa-miR-3117-5p, hsa-miR-3120-3p, hsa-miR-3120-5p, hsa-miR-3121-5p, hsa-miR-3122, hsa-miR-3123, hsa-miR-3124-3p, hsa-miR-3125, hsa-miR-3126-3p, hsa-miR-3126-5p, hsa-miR-3127-3p, hsa-miR-3128, hsa-miR-3131, hsa-miR-3132, hsa-miR-3133, hsa-miR-3135b, hsa-miR-3136-3p, hsa-miR-3136-5p, hsa-miR-3137,
hsa-miR-3138, hsa-miR-3140-3p, hsa-miR-3141, hsa-miR-3143, hsa-miR-3145-5p, hsa-miR-3148, hsa-miR-3149, hsa-miR-3150a-3p, hsa-miR-3150b-3p, hsa-miR-3152-3p, hsa-miR-3153, hsa-miR-3154, hsa-miR-3155a, hsa-miR-3155b, hsa-miR-3157-5p, hsa-miR-3158-5p, hsa-miR-3159, hsa-miR-3160-3p, hsa-miR-3161, hsa-miR-3163, hsa-miR-3164, hsa-miR-3170, hsa-miR-3171, hsa-miR-3173-3p, hsa-miR-3173-5p,
hsa-miR-3174, hsa-miR-3175, hsa-miR-3176, hsa-miR-3177-5p, hsa-miR-3179, hsa-miR-3180-5p, hsa-miR-3185, hsa-miR-3187-3p, hsa-miR-3187-5p, hsa-miR-3189-3p, hsa-miR-3190-3p, hsa-miR-3190-5p, hsa-miR-3192-5p, hsa-miR-3193, hsa-miR-3199, hsa-miR-32-3p, hsa-miR-32-5p, hsa-miR-3200-3p, hsa-miR-3202, hsa-miR-320a-3p, hsa-miR-320b, hsa-miR-320e, hsa-miR-323a-3p, hsa-miR-324-3p, hsa-miR-324-5p,
hsa-miR-326, hsa-miR-328-3p, hsa-miR-328-5p, hsa-miR-329-3p, hsa-miR-330-3p, hsa-miR-330-5p, hsa-miR-331-3p, hsa-miR-335-3p, hsa-miR-335-5p, hsa-miR-337-5p, hsa-miR-338-3p, hsa-miR-338-5p, hsa-miR-339-5p, hsa-miR-33a-3p, hsa-miR-33a-5p, hsa-miR-33b-5p, hsa-miR-340-3p, hsa-miR-340-5p, hsa-miR-342-3p, hsa-miR-345-3p, hsa-miR-34a-3p, hsa-miR-34a-5p, hsa-miR-34b-3p, hsa-miR-34b-5p, hsa-miR-34c-3p,
hsa-miR-34c-5p, hsa-miR-3529-3p, hsa-miR-3529-5p, hsa-miR-3606-5p, hsa-miR-3609, hsa-miR-361-3p, hsa-miR-361-5p, hsa-miR-3612, hsa-miR-3613-3p, hsa-miR-3613-5p, hsa-miR-3614-5p, hsa-miR-3616-3p, hsa-miR-3617-3p, hsa-miR-3617-5p, hsa-miR-3619-5p, hsa-miR-362-3p, hsa-miR-3620-3p, hsa-miR-3620-5p, hsa-miR-3621, hsa-miR-363-3p, hsa-miR-363-5p, hsa-miR-3646, hsa-miR-3651, hsa-miR-3652, hsa-miR-3658,
hsa-miR-3659, hsa-miR-365a-3p, hsa-miR-365a-5p, hsa-miR-365b-3p, hsa-miR-365b-5p, hsa-miR-3660, hsa-miR-3661, hsa-miR-3662, hsa-miR-3663-3p, hsa-miR-3664-3p, hsa-miR-3664-5p, hsa-miR-3666, hsa-miR-3667-3p, hsa-miR-3667-5p, hsa-miR-3668, hsa-miR-367-3p, hsa-miR-367-5p, hsa-miR-3670, hsa-miR-3671, hsa-miR-3672, hsa-miR-3678-3p, hsa-miR-3679-3p, hsa-miR-3680-3p, hsa-miR-3681-3p, hsa-miR-3682-3p,
hsa-miR-3688-3p, hsa-miR-3688-5p, hsa-miR-3689a-3p, hsa-miR-3689b-3p, hsa-miR-3689c, hsa-miR-3689d, hsa-miR-369-3p, hsa-miR-3690, hsa-miR-3691-3p, hsa-miR-3692-3p, hsa-miR-370-3p, hsa-miR-3714, hsa-miR-371a-5p, hsa-miR-371b-3p, hsa-miR-371b-5p, hsa-miR-372-3p, hsa-miR-372-5p, hsa-miR-373-3p, hsa-miR-373-5p, hsa-miR-374a-3p, hsa-miR-374a-5p, hsa-miR-374b-5p, hsa-miR-374c-5p, hsa-miR-375-3p, hsa-miR-376a-3p,
hsa-miR-376a-5p, hsa-miR-376b-3p, hsa-miR-376c-3p, hsa-miR-377-3p, hsa-miR-377-5p, hsa-miR-378a-3p, hsa-miR-378a-5p, hsa-miR-378g, hsa-miR-379-3p, hsa-miR-379-5p, hsa-miR-380-3p, hsa-miR-380-5p, hsa-miR-381-3p, hsa-miR-382-3p, hsa-miR-382-5p, hsa-miR-383-3p, hsa-miR-383-5p, hsa-miR-384, hsa-miR-3909, hsa-miR-3913-5p, hsa-miR-3916, hsa-miR-3917, hsa-miR-3919, hsa-miR-3922-3p, hsa-miR-3922-5p,
hsa-miR-3924, hsa-miR-3925-3p, hsa-miR-3926, hsa-miR-3929, hsa-miR-3934-3p, hsa-miR-3934-5p, hsa-miR-3938, hsa-miR-3940-3p, hsa-miR-3941, hsa-miR-3942-5p, hsa-miR-3943, hsa-miR-3944-5p, hsa-miR-3960, hsa-miR-3973, hsa-miR-3974, hsa-miR-3976, hsa-miR-3977, hsa-miR-409-3p, hsa-miR-409-5p, hsa-miR-410-3p, hsa-miR-411-3p, hsa-miR-411-5p, hsa-miR-412-3p, hsa-miR-421, hsa-miR-423-3p,
hsa-miR-423-5p, hsa-miR-424-3p, hsa-miR-424-5p, hsa-miR-425-5p, hsa-miR-4252, hsa-miR-4254, hsa-miR-4255, hsa-miR-4257, hsa-miR-4259, hsa-miR-4260, hsa-miR-4263, hsa-miR-4264, hsa-miR-4265, hsa-miR-4266, hsa-miR-4267, hsa-miR-4268, hsa-miR-4269, hsa-miR-4271, hsa-miR-4272, hsa-miR-4273, hsa-miR-4274, hsa-miR-4275, hsa-miR-4277, hsa-miR-4278, hsa-miR-4279,
hsa-miR-4282, hsa-miR-4283, hsa-miR-4284, hsa-miR-4287, hsa-miR-4289, hsa-miR-429, hsa-miR-4291, hsa-miR-4295, hsa-miR-4296, hsa-miR-4297, hsa-miR-4298, hsa-miR-4300, hsa-miR-4302, hsa-miR-4303, hsa-miR-4306, hsa-miR-4307, hsa-miR-4308, hsa-miR-431-5p, hsa-miR-4310, hsa-miR-4311, hsa-miR-4313, hsa-miR-4319, hsa-miR-432-3p, hsa-miR-432-5p, hsa-miR-4322,
hsa-miR-4324, hsa-miR-4326, hsa-miR-4328, hsa-miR-4330, hsa-miR-4418, hsa-miR-4421, hsa-miR-4422, hsa-miR-4423-3p, hsa-miR-4423-5p, hsa-miR-4424, hsa-miR-4425, hsa-miR-4426, hsa-miR-4428, hsa-miR-4430, hsa-miR-4432, hsa-miR-4433a-3p, hsa-miR-4433b-3p, hsa-miR-4434, hsa-miR-4435, hsa-miR-4436b-3p, hsa-miR-4436b-5p, hsa-miR-4437, hsa-miR-4438, hsa-miR-4439, hsa-miR-4443,
hsa-miR-4446-5p, hsa-miR-4447, hsa-miR-4451, hsa-miR-4452, hsa-miR-4453, hsa-miR-4454, hsa-miR-4455, hsa-miR-4458, hsa-miR-4465, hsa-miR-4467, hsa-miR-4468, hsa-miR-4469, hsa-miR-4470, hsa-miR-4471, hsa-miR-4472, hsa-miR-4473, hsa-miR-4475, hsa-miR-4476, hsa-miR-4477a, hsa-miR-4477b, hsa-miR-4478, hsa-miR-4481, hsa-miR-4483, hsa-miR-4485-3p, hsa-miR-4485-5p,
hsa-miR-4486, hsa-miR-4487, hsa-miR-4488, hsa-miR-4491, hsa-miR-4492, hsa-miR-4493, hsa-miR-4495, hsa-miR-4498, hsa-miR-449a, hsa-miR-449b-3p, hsa-miR-449b-5p, hsa-miR-449c-5p, hsa-miR-4500, hsa-miR-4502, hsa-miR-4504, hsa-miR-4505, hsa-miR-450a-1-3p, hsa-miR-450a-5p, hsa-miR-450b-3p, hsa-miR-450b-5p, hsa-miR-4510, hsa-miR-4511, hsa-miR-4513, hsa-miR-4514, hsa-miR-4515,
hsa-miR-4516, hsa-miR-4517, hsa-miR-4518, hsa-miR-4519, hsa-miR-451a, hsa-miR-451b, hsa-miR-452-5p, hsa-miR-4521, hsa-miR-4524a-3p, hsa-miR-4524a-5p, hsa-miR-4524b-3p, hsa-miR-4524b-5p, hsa-miR-4525, hsa-miR-4526, hsa-miR-4530, hsa-miR-4531, hsa-miR-4533, hsa-miR-4536-5p, hsa-miR-4537, hsa-miR-4538, hsa-miR-4539, hsa-miR-454-3p, hsa-miR-455-3p, hsa-miR-455-5p, hsa-miR-4632-3p,
hsa-miR-4632-5p, hsa-miR-4633-3p, hsa-miR-4635, hsa-miR-4638-5p, hsa-miR-4639-3p, hsa-miR-4639-5p, hsa-miR-4642, hsa-miR-4643, hsa-miR-4644, hsa-miR-4645-3p, hsa-miR-4645-5p, hsa-miR-4646-3p, hsa-miR-4647, hsa-miR-4648, hsa-miR-4649-3p, hsa-miR-4649-5p, hsa-miR-4650-3p, hsa-miR-4650-5p, hsa-miR-4652-3p, hsa-miR-4653-3p, hsa-miR-4655-5p, hsa-miR-4656, hsa-miR-4657, hsa-miR-4658, hsa-miR-466,
hsa-miR-4662a-5p, hsa-miR-4662b, hsa-miR-4665-5p, hsa-miR-4666a-3p, hsa-miR-4666a-5p, hsa-miR-4666b, hsa-miR-4667-3p, hsa-miR-4667-5p, hsa-miR-4668-3p, hsa-miR-4668-5p, hsa-miR-4670-3p, hsa-miR-4671-3p, hsa-miR-4673, hsa-miR-4674, hsa-miR-4675, hsa-miR-4676-3p, hsa-miR-4676-5p, hsa-miR-4677-5p, hsa-miR-4678, hsa-miR-4683, hsa-miR-4684-5p, hsa-miR-4685-3p, hsa-miR-4685-5p, hsa-miR-4687-5p, hsa-miR-4690-3p,
hsa-miR-4691-3p, hsa-miR-4691-5p, hsa-miR-4692, hsa-miR-4693-3p, hsa-miR-4694-3p, hsa-miR-4695-5p, hsa-miR-4696, hsa-miR-4697-3p, hsa-miR-4697-5p, hsa-miR-4698, hsa-miR-4699-3p, hsa-miR-4700-3p, hsa-miR-4700-5p, hsa-miR-4701-3p, hsa-miR-4701-5p, hsa-miR-4703-3p, hsa-miR-4703-5p, hsa-miR-4705, hsa-miR-4707-3p, hsa-miR-4708-5p, hsa-miR-4709-3p, hsa-miR-4709-5p, hsa-miR-4710, hsa-miR-4711-3p, hsa-miR-4711-5p,
hsa-miR-4712-3p, hsa-miR-4713-3p, hsa-miR-4713-5p, hsa-miR-4715-3p, hsa-miR-4716-3p, hsa-miR-4716-5p, hsa-miR-4717-5p, hsa-miR-4720-3p, hsa-miR-4720-5p, hsa-miR-4721, hsa-miR-4722-3p, hsa-miR-4722-5p, hsa-miR-4723-5p, hsa-miR-4724-5p, hsa-miR-4725-3p, hsa-miR-4725-5p, hsa-miR-4726-3p, hsa-miR-4727-3p, hsa-miR-4728-5p, hsa-miR-4729, hsa-miR-4731-5p, hsa-miR-4732-3p, hsa-miR-4733-5p, hsa-miR-4735-5p, hsa-miR-4738-3p,
hsa-miR-4739, hsa-miR-4740-3p, hsa-miR-4741, hsa-miR-4742-5p, hsa-miR-4743-3p, hsa-miR-4745-5p, hsa-miR-4747-5p, hsa-miR-4753-3p, hsa-miR-4753-5p, hsa-miR-4755-3p, hsa-miR-4755-5p, hsa-miR-4756-3p, hsa-miR-4756-5p, hsa-miR-4757-5p, hsa-miR-4758-3p, hsa-miR-4758-5p, hsa-miR-4759, hsa-miR-4760-3p, hsa-miR-4760-5p, hsa-miR-4762-3p, hsa-miR-4762-5p, hsa-miR-4763-3p, hsa-miR-4763-5p, hsa-miR-4764-5p, hsa-miR-4765,
hsa-miR-4766-5p, hsa-miR-4767, hsa-miR-4768-3p, hsa-miR-4768-5p, hsa-miR-4770, hsa-miR-4771, hsa-miR-4772-3p, hsa-miR-4772-5p, hsa-miR-4773, hsa-miR-4775, hsa-miR-4776-3p, hsa-miR-4777-3p, hsa-miR-4777-5p, hsa-miR-4779, hsa-miR-4782-3p, hsa-miR-4783-5p, hsa-miR-4784, hsa-miR-4786-3p, hsa-miR-4786-5p, hsa-miR-4789-3p, hsa-miR-4789-5p, hsa-miR-4790-3p, hsa-miR-4793-3p, hsa-miR-4793-5p, hsa-miR-4794,
hsa-miR-4795-3p, hsa-miR-4795-5p, hsa-miR-4796-3p, hsa-miR-4797-3p, hsa-miR-4797-5p, hsa-miR-4798-3p, hsa-miR-4799-3p, hsa-miR-4799-5p, hsa-miR-4800-5p, hsa-miR-4802-3p, hsa-miR-4802-5p, hsa-miR-4803, hsa-miR-483-3p, hsa-miR-483-5p, hsa-miR-484, hsa-miR-485-5p, hsa-miR-486-3p, hsa-miR-486-5p, hsa-miR-488-3p, hsa-miR-489-3p, hsa-miR-491-3p, hsa-miR-491-5p, hsa-miR-492, hsa-miR-493-3p, hsa-miR-493-5p,
hsa-miR-495-3p, hsa-miR-495-5p, hsa-miR-496, hsa-miR-497-3p, hsa-miR-497-5p, hsa-miR-498-5p, hsa-miR-499a-5p, hsa-miR-5000-5p, hsa-miR-5001-3p, hsa-miR-5001-5p, hsa-miR-5003-3p, hsa-miR-5006-3p, hsa-miR-5007-3p, hsa-miR-5007-5p, hsa-miR-5008-5p, hsa-miR-500a-3p, hsa-miR-500a-5p, hsa-miR-500b-3p, hsa-miR-501-3p, hsa-miR-501-5p, hsa-miR-5010-3p, hsa-miR-5010-5p, hsa-miR-5011-5p, hsa-miR-502-3p, hsa-miR-503-3p,
hsa-miR-503-5p, hsa-miR-504-3p, hsa-miR-504-5p, hsa-miR-505-3p, hsa-miR-505-5p, hsa-miR-507, hsa-miR-508-3p, hsa-miR-508-5p, hsa-miR-5087, hsa-miR-5088-3p, hsa-miR-5089-5p, hsa-miR-509-3-5p, hsa-miR-509-3p, hsa-miR-509-5p, hsa-miR-5090, hsa-miR-5092, hsa-miR-5093, hsa-miR-510-3p, hsa-miR-510-5p, hsa-miR-511-3p, hsa-miR-511-5p, hsa-miR-512-3p, hsa-miR-512-5p, hsa-miR-513a-5p, hsa-miR-513c-5p,
hsa-miR-514a-5p, hsa-miR-514b-5p, hsa-miR-515-5p, hsa-miR-516a-3p, hsa-miR-516b-3p, hsa-miR-5186, hsa-miR-5187-3p, hsa-miR-5187-5p, hsa-miR-5189-3p, hsa-miR-5189-5p, hsa-miR-518a-5p, hsa-miR-5190, hsa-miR-5192, hsa-miR-5193, hsa-miR-5195-5p, hsa-miR-5196-3p, hsa-miR-5196-5p, hsa-miR-5197-3p, hsa-miR-5197-5p, hsa-miR-519a-3p, hsa-miR-519b-3p, hsa-miR-519c-3p, hsa-miR-519d-3p, hsa-miR-519d-5p, hsa-miR-519e-5p,
hsa-miR-520a-3p, hsa-miR-520b-3p, hsa-miR-520c-3p, hsa-miR-520d-3p, hsa-miR-520d-5p, hsa-miR-520e-3p, hsa-miR-520f-3p, hsa-miR-520g-3p, hsa-miR-520h, hsa-miR-521, hsa-miR-522-3p, hsa-miR-524-5p, hsa-miR-526b-3p, hsa-miR-526b-5p, hsa-miR-527, hsa-miR-532-3p, hsa-miR-532-5p, hsa-miR-539-5p, hsa-miR-541-3p, hsa-miR-541-5p, hsa-miR-542-3p, hsa-miR-542-5p, hsa-miR-543, hsa-miR-544a, hsa-miR-544b,
hsa-miR-545-3p, hsa-miR-545-5p, hsa-miR-548a-5p, hsa-miR-548aa, hsa-miR-548ab, hsa-miR-548ac, hsa-miR-548ad-5p, hsa-miR-548ae-3p, hsa-miR-548ae-5p, hsa-miR-548ag, hsa-miR-548ah-3p, hsa-miR-548ah-5p, hsa-miR-548ai, hsa-miR-548aj-3p, hsa-miR-548aj-5p, hsa-miR-548ak, hsa-miR-548am-3p, hsa-miR-548am-5p, hsa-miR-548an, hsa-miR-548ao-3p, hsa-miR-548ap-3p, hsa-miR-548ap-5p, hsa-miR-548aq-3p, hsa-miR-548aq-5p, hsa-miR-548ar-5p,
hsa-miR-548as-5p, hsa-miR-548at-5p, hsa-miR-548au-3p, hsa-miR-548au-5p, hsa-miR-548av-5p, hsa-miR-548ay-5p, hsa-miR-548az-5p, hsa-miR-548b-3p, hsa-miR-548b-5p, hsa-miR-548ba, hsa-miR-548bb-3p, hsa-miR-548bb-5p, hsa-miR-548c-3p, hsa-miR-548c-5p, hsa-miR-548d-3p, hsa-miR-548d-5p, hsa-miR-548e-5p, hsa-miR-548f-5p, hsa-miR-548g-5p, hsa-miR-548h-3p, hsa-miR-548h-5p, hsa-miR-548i, hsa-miR-548j-3p, hsa-miR-548j-5p, hsa-miR-548k,
hsa-miR-548l, hsa-miR-548n, hsa-miR-548o-3p, hsa-miR-548o-5p, hsa-miR-548s, hsa-miR-548t-3p, hsa-miR-548t-5p, hsa-miR-548u, hsa-miR-548v, hsa-miR-548w, hsa-miR-548x-3p, hsa-miR-548x-5p, hsa-miR-548y, hsa-miR-548z, hsa-miR-550a-3p, hsa-miR-550b-2-5p, hsa-miR-551b-5p, hsa-miR-552-3p, hsa-miR-552-5p, hsa-miR-554, hsa-miR-556-5p, hsa-miR-557, hsa-miR-5571-5p, hsa-miR-5572, hsa-miR-5579-5p,
hsa-miR-558, hsa-miR-5580-3p, hsa-miR-5581-5p, hsa-miR-5582-3p, hsa-miR-5583-3p, hsa-miR-5584-5p, hsa-miR-5585-3p, hsa-miR-5586-3p, hsa-miR-5588-3p, hsa-miR-5588-5p, hsa-miR-5589-3p, hsa-miR-5589-5p, hsa-miR-559, hsa-miR-5590-3p, hsa-miR-5591-3p, hsa-miR-5591-5p, hsa-miR-561-3p, hsa-miR-563, hsa-miR-564, hsa-miR-567, hsa-miR-5680, hsa-miR-5681a, hsa-miR-5682, hsa-miR-5683, hsa-miR-5685,
hsa-miR-5688, hsa-miR-5690, hsa-miR-5692a, hsa-miR-5692b, hsa-miR-5692c, hsa-miR-5693, hsa-miR-5694, hsa-miR-5695, hsa-miR-5696, hsa-miR-5697, hsa-miR-5698, hsa-miR-5699-3p, hsa-miR-5699-5p, hsa-miR-570-3p, hsa-miR-570-5p, hsa-miR-5700, hsa-miR-5701, hsa-miR-5702, hsa-miR-5703, hsa-miR-571, hsa-miR-574-3p, hsa-miR-574-5p, hsa-miR-575, hsa-miR-576-3p, hsa-miR-576-5p,
hsa-miR-577, hsa-miR-578, hsa-miR-579-3p, hsa-miR-580-3p, hsa-miR-580-5p, hsa-miR-584-3p, hsa-miR-584-5p, hsa-miR-585-5p, hsa-miR-588, hsa-miR-590-3p, hsa-miR-591, hsa-miR-593-3p, hsa-miR-599, hsa-miR-600, hsa-miR-603, hsa-miR-604, hsa-miR-605-3p, hsa-miR-605-5p, hsa-miR-606, hsa-miR-607, hsa-miR-6072, hsa-miR-6073, hsa-miR-6074, hsa-miR-6077, hsa-miR-6079,
hsa-miR-6080, hsa-miR-6081, hsa-miR-6083, hsa-miR-6086, hsa-miR-6088, hsa-miR-6089, hsa-miR-609, hsa-miR-610, hsa-miR-611, hsa-miR-612, hsa-miR-6126, hsa-miR-6127, hsa-miR-6129, hsa-miR-6130, hsa-miR-6133, hsa-miR-6134, hsa-miR-615-3p, hsa-miR-615-5p, hsa-miR-616-3p, hsa-miR-616-5p, hsa-miR-619-3p, hsa-miR-619-5p, hsa-miR-620, hsa-miR-622, hsa-miR-623,
hsa-miR-624-5p, hsa-miR-625-5p, hsa-miR-627-3p, hsa-miR-628-5p, hsa-miR-630, hsa-miR-631, hsa-miR-633, hsa-miR-635, hsa-miR-637, hsa-miR-638, hsa-miR-640, hsa-miR-641, hsa-miR-642a-5p, hsa-miR-643, hsa-miR-646, hsa-miR-647, hsa-miR-648, hsa-miR-6499-3p, hsa-miR-650, hsa-miR-6500-3p, hsa-miR-6500-5p, hsa-miR-6501-3p, hsa-miR-6501-5p, hsa-miR-6502-3p, hsa-miR-6504-3p,
hsa-miR-6505-5p, hsa-miR-6506-5p, hsa-miR-6507-5p, hsa-miR-6508-5p, hsa-miR-6509-3p, hsa-miR-6509-5p, hsa-miR-651-3p, hsa-miR-651-5p, hsa-miR-6510-5p, hsa-miR-6511a-5p, hsa-miR-6511b-5p, hsa-miR-6512-3p, hsa-miR-6513-5p, hsa-miR-6514-3p, hsa-miR-6514-5p, hsa-miR-6515-5p, hsa-miR-6516-5p, hsa-miR-652-3p, hsa-miR-653-3p, hsa-miR-653-5p, hsa-miR-654-5p, hsa-miR-655-3p, hsa-miR-655-5p, hsa-miR-656-3p, hsa-miR-656-5p,
hsa-miR-659-3p, hsa-miR-660-3p, hsa-miR-660-5p, hsa-miR-661, hsa-miR-663a, hsa-miR-664a-5p, hsa-miR-664b-3p, hsa-miR-665, hsa-miR-670-3p, hsa-miR-670-5p, hsa-miR-671-5p, hsa-miR-6715b-5p, hsa-miR-6716-5p, hsa-miR-6719-3p, hsa-miR-6720-5p, hsa-miR-6726-5p, hsa-miR-6727-3p, hsa-miR-6728-3p, hsa-miR-6728-5p, hsa-miR-6729-3p, hsa-miR-6729-5p, hsa-miR-6730-3p, hsa-miR-6730-5p, hsa-miR-6731-5p, hsa-miR-6732-3p,
hsa-miR-6732-5p, hsa-miR-6733-3p, hsa-miR-6733-5p, hsa-miR-6734-3p, hsa-miR-6735-5p, hsa-miR-6736-3p, hsa-miR-6736-5p, hsa-miR-6737-5p, hsa-miR-6738-3p, hsa-miR-6739-3p, hsa-miR-6739-5p, hsa-miR-6742-3p, hsa-miR-6742-5p, hsa-miR-6744-3p, hsa-miR-6745, hsa-miR-6746-5p, hsa-miR-6747-3p, hsa-miR-6748-5p, hsa-miR-6749-3p, hsa-miR-675-3p, hsa-miR-675-5p, hsa-miR-6750-5p, hsa-miR-6751-3p, hsa-miR-6752-3p, hsa-miR-6756-3p,
hsa-miR-6756-5p, hsa-miR-6758-3p, hsa-miR-6758-5p, hsa-miR-6759-3p, hsa-miR-6759-5p, hsa-miR-676-3p, hsa-miR-676-5p, hsa-miR-6760-5p, hsa-miR-6761-5p, hsa-miR-6762-3p, hsa-miR-6763-5p, hsa-miR-6765-5p, hsa-miR-6766-5p, hsa-miR-6769a-3p, hsa-miR-6769a-5p, hsa-miR-6769b-5p, hsa-miR-6770-3p, hsa-miR-6770-5p, hsa-miR-6771-3p, hsa-miR-6771-5p, hsa-miR-6772-5p, hsa-miR-6773-3p, hsa-miR-6774-5p, hsa-miR-6775-5p, hsa-miR-6776-5p,
hsa-miR-6778-3p, hsa-miR-6779-3p, hsa-miR-6779-5p, hsa-miR-6780a-3p, hsa-miR-6780a-5p, hsa-miR-6780b-5p, hsa-miR-6781-3p, hsa-miR-6783-3p, hsa-miR-6783-5p, hsa-miR-6785-5p, hsa-miR-6787-3p, hsa-miR-6787-5p, hsa-miR-6788-5p, hsa-miR-6789-3p, hsa-miR-6790-3p, hsa-miR-6790-5p, hsa-miR-6791-3p, hsa-miR-6792-3p, hsa-miR-6793-3p, hsa-miR-6793-5p, hsa-miR-6794-3p, hsa-miR-6794-5p, hsa-miR-6795-5p, hsa-miR-6796-3p, hsa-miR-6797-5p,
hsa-miR-6798-3p, hsa-miR-6798-5p, hsa-miR-6799-3p, hsa-miR-6799-5p, hsa-miR-6800-5p, hsa-miR-6802-3p, hsa-miR-6802-5p, hsa-miR-6804-3p, hsa-miR-6805-5p, hsa-miR-6807-5p, hsa-miR-6808-3p, hsa-miR-6808-5p, hsa-miR-6809-3p, hsa-miR-6811-3p, hsa-miR-6811-5p, hsa-miR-6812-5p, hsa-miR-6814-5p, hsa-miR-6815-3p, hsa-miR-6815-5p, hsa-miR-6816-3p, hsa-miR-6817-3p, hsa-miR-6818-3p, hsa-miR-6818-5p, hsa-miR-6819-3p, hsa-miR-6819-5p,
hsa-miR-6820-3p, hsa-miR-6820-5p, hsa-miR-6821-3p, hsa-miR-6821-5p, hsa-miR-6822-5p, hsa-miR-6823-3p, hsa-miR-6823-5p, hsa-miR-6824-5p, hsa-miR-6825-5p, hsa-miR-6826-3p, hsa-miR-6826-5p, hsa-miR-6827-3p, hsa-miR-6829-3p, hsa-miR-6829-5p, hsa-miR-6832-3p, hsa-miR-6832-5p, hsa-miR-6833-3p, hsa-miR-6833-5p, hsa-miR-6834-5p, hsa-miR-6835-3p, hsa-miR-6837-5p, hsa-miR-6838-5p, hsa-miR-6840-3p, hsa-miR-6840-5p, hsa-miR-6842-3p,
hsa-miR-6843-3p, hsa-miR-6844, hsa-miR-6845-3p, hsa-miR-6846-3p, hsa-miR-6846-5p, hsa-miR-6847-3p, hsa-miR-6847-5p, hsa-miR-6848-3p, hsa-miR-6848-5p, hsa-miR-6849-3p, hsa-miR-6851-5p, hsa-miR-6852-3p, hsa-miR-6852-5p, hsa-miR-6853-3p, hsa-miR-6853-5p, hsa-miR-6854-5p, hsa-miR-6855-3p, hsa-miR-6855-5p, hsa-miR-6856-5p, hsa-miR-6857-3p, hsa-miR-6858-3p, hsa-miR-6859-3p, hsa-miR-6859-5p, hsa-miR-6860, hsa-miR-6861-5p,
hsa-miR-6864-3p, hsa-miR-6864-5p, hsa-miR-6865-3p, hsa-miR-6865-5p, hsa-miR-6866-5p, hsa-miR-6867-3p, hsa-miR-6867-5p, hsa-miR-6868-3p, hsa-miR-6868-5p, hsa-miR-6869-5p, hsa-miR-6870-5p, hsa-miR-6871-3p, hsa-miR-6871-5p, hsa-miR-6872-3p, hsa-miR-6873-3p, hsa-miR-6873-5p, hsa-miR-6874-5p, hsa-miR-6875-3p, hsa-miR-6875-5p, hsa-miR-6876-5p, hsa-miR-6877-3p, hsa-miR-6878-3p, hsa-miR-6878-5p, hsa-miR-6879-3p, hsa-miR-6879-5p,
hsa-miR-6880-3p, hsa-miR-6880-5p, hsa-miR-6882-5p, hsa-miR-6883-5p, hsa-miR-6884-3p, hsa-miR-6884-5p, hsa-miR-6885-3p, hsa-miR-6885-5p, hsa-miR-6887-5p, hsa-miR-6888-3p, hsa-miR-6888-5p, hsa-miR-6890-3p, hsa-miR-6891-3p, hsa-miR-6891-5p, hsa-miR-6892-3p, hsa-miR-6892-5p, hsa-miR-6893-3p, hsa-miR-6893-5p, hsa-miR-6894-3p, hsa-miR-6894-5p, hsa-miR-6895-3p, hsa-miR-7-1-3p, hsa-miR-7-2-3p, hsa-miR-7-5p, hsa-miR-7106-5p,
hsa-miR-7107-5p, hsa-miR-7108-3p, hsa-miR-7109-5p, hsa-miR-7110-3p, hsa-miR-7111-5p, hsa-miR-7113-3p, hsa-miR-7114-5p, hsa-miR-7151-3p, hsa-miR-7154-3p, hsa-miR-7155-3p, hsa-miR-7155-5p, hsa-miR-7156-3p, hsa-miR-7156-5p, hsa-miR-7157-5p, hsa-miR-7158-3p, hsa-miR-7158-5p, hsa-miR-7159-5p, hsa-miR-7160-5p, hsa-miR-7161-5p, hsa-miR-7162-3p, hsa-miR-7162-5p, hsa-miR-744-3p, hsa-miR-744-5p, hsa-miR-758-3p, hsa-miR-758-5p,
hsa-miR-759, hsa-miR-760, hsa-miR-761, hsa-miR-762, hsa-miR-764, hsa-miR-765, hsa-miR-766-3p, hsa-miR-766-5p, hsa-miR-767-3p, hsa-miR-767-5p, hsa-miR-769-3p, hsa-miR-769-5p, hsa-miR-770-5p, hsa-miR-7703, hsa-miR-7704, hsa-miR-7843-3p, hsa-miR-7843-5p, hsa-miR-7844-5p, hsa-miR-7847-3p, hsa-miR-7848-3p, hsa-miR-7850-5p, hsa-miR-7852-3p, hsa-miR-7853-5p, hsa-miR-7855-5p, hsa-miR-7856-5p,
hsa-miR-7973, hsa-miR-7976, hsa-miR-7977, hsa-miR-8052, hsa-miR-8054, hsa-miR-8055, hsa-miR-8059, hsa-miR-8060, hsa-miR-8061, hsa-miR-8062, hsa-miR-8063, hsa-miR-8064, hsa-miR-8067, hsa-miR-8068, hsa-miR-8069, hsa-miR-8072, hsa-miR-8075, hsa-miR-8085, hsa-miR-8087, hsa-miR-8089, hsa-miR-8485, hsa-miR-873-3p, hsa-miR-873-5p, hsa-miR-876-3p, hsa-miR-877-3p,
hsa-miR-877-5p, hsa-miR-887-5p, hsa-miR-888-5p, hsa-miR-889-3p, hsa-miR-891b, hsa-miR-892b, hsa-miR-892c-3p, hsa-miR-9-5p, hsa-miR-920, hsa-miR-921, hsa-miR-922, hsa-miR-92a-1-5p, hsa-miR-92a-2-5p, hsa-miR-92a-3p, hsa-miR-92b-3p, hsa-miR-93-3p, hsa-miR-93-5p, hsa-miR-933, hsa-miR-935, hsa-miR-937-5p, hsa-miR-939-3p, hsa-miR-939-5p, hsa-miR-940, hsa-miR-941, hsa-miR-942-3p,
hsa-miR-942-5p, hsa-miR-944, hsa-miR-95-5p, hsa-miR-96-5p, hsa-miR-98-3p, hsa-miR-98-5p, hsa-miR-99a-5p, hsa-miR-99b-3p
